Organism: Homo sapiens
Source: Enrichr library Rummagene signatures
Set type: gene sets mined from supplementary tables of open-access papers
Resource: https://rummagene.com/

Labelled up (142):
ABL2, ADAM23, ADCY1, AIM2, ALDH3A2, ANKRD26, APAF1, ATP2B4, BARD1, BIN1, BTRC, BUB1B, CA7, CACTIN, CALU, CCL19, CD177, CD40, CD79A, CDK1, CEACAM1, CEACAM5, CEACAM6, CEACAM7, CEBPE,
CEP70, CFAP70, CHD5, CNOT4, COL6A1, CYP3A43, CYP3A5, CYP4A11, CYP4A22, DEDD, DEPDC1, EEIG1, ELL, EMID1, EPHA5, ERCC4, ERN2, ERO1A, EZR, FABP3, FAM20B, FGF2, FOLR1, GAL3ST4, GATA3,
GGA2, GLP1R, GPA33, GRIN2A, HBEGF, HES2, HNRNPD, INAVA, IRF6, IRGQ, ITGB5, JAK3, KALRN, KIR2DL1, KIR2DL2, KIR2DL3, KIR2DL4, KIR2DL5A, KIR2DL5B, KIR2DP1, KIR2DS1, KIR2DS2, KIR2DS3, KIR2DS4, KIR2DS5,
KIR3DL1, KIR3DL2, KIR3DL3, KIR3DP1, KIR3DS1, LEP, LMO4, LRP12, LRRC61, LRTM1, MCM3AP, MKI67, MPP2, MYCL, MYCLP1, NCR1, NPPB, NPR3, NR4A1, PAWR, PCDHGC3, PEG10, PIGO, PLA2G6, PLIN2,
PML, PRKN, PRND, PSG1, PSG3, PSG4, PSG6, PSG7, PSG8, PSG9, PTPRF, PVRIG, RAB11FIP3, RAB40A, RAB40AL, RAB40B, RARA, RGS16, RNASE1, RNF17, RRBP1, SERPINB9, SLC17A3, SLC17A7, SLC2A14,
SLC2A3, SOCS3, SPOCK2, STAB2, STEAP1, STEAP1B, STK38, STMN4, TCL1A, THY1, TLE6, TMEM59L, TREM1, ZFP36, ZNF286A, ZNF286B, ZNF646

Gene set: PMC8767007-Table 1.XLSX-UP CKD-GSE43484
Study: PMC8767007, GSE43484
